PMC5728719-elife-28415-fig2-data1.xlsx-15 Front V 15 Trailer DE Up txt-Name
Homo sapiens, Enrichr library Rummagene signatures

Study: PMC5728719
Set type: gene sets mined from supplementary tables of open-access papers
Resource: https://rummagene.com/

Labelled up (287):
GSC, VGLL2, TGM2, SHISAL1, SIGIRR, NKX2-8, PPARGC1A, KAZALD1, OBSCN, GPR146, ABCC2, MMP9, SLC39A14, TNNC1, CARMIL3, STAB2, HSPB7, PLB1, ERICH3, MYL1, SLCO2B1, RCSD1, RIPPLY2, OR5AS1, ABCA1,
MECOM, CTNNA3, SLC5A7, ADAP2, ASB12, NEXN, MYOM1, CCNA1, TFCP2L1, TNFSF11, IL1RAPL2, IGSF5, PERM1, MYOCD, RUNX2, RIPPLY3, AQP8, MEIG1, POU1F1, SLC6A11, CALD1, EN1, LY86, NFIB, LDHA,
PIM1, KCNC1, CDH13, FMOD, ANGPT2, DRD5, PIGG, LRFN2, OVCH2, CCDC198, PRKCH, TMCC3, DAW1, DES, FGFRL1, TEX55, CD40, CYP17A1, ESYT3, FLT1, TSHZ2, HTR4, SPINK5, HOXA3, MUC5AC,
KLHL6, GYPC, KIAA0040, PLVAP, CSRP3, KDR, RAB43, AGR2, PRICKLE1, TINAGL1, SPTB, UNC45B, IL13RA2, CX3CL1, NSMF, MT4, PLEKHN1, PIEZO2, LRRC2, ADAMTSL3, CFAP161, NR3C1, CDH8, GLDN, ACP3,
ADORA2A, KLHL31, BAMBI, SPTBN5, SLC45A3, ACTG2, CLDN20, CHAT, TTLL2, ADAMTS9, SANBR, TNR, NXPH2, CWH43, LRAT, RFX4, CAP2, UTS2R, NKX2-5, B3GALT5, ADCY1, LDB3, PROC, GATA6, XK,
TSC22D3, PIK3R6, NEDD9, RFX7, KCNA5, FGF8, LMOD2, GABRG2, PDLIM1, STEAP3, BCL11A, SMAD6, TACR3, RASGRP1, RS1, TMPRSS4, C7, LMO2, MGP, FHL5, UPB1, CPLX1, OTOP1, RSPH9, MALRD1,
AMPD1, UBXN11, PPFIA2, KLHL4, GATA4, HHEX, CCN4, PLAU, OSGIN1, RNF150, LRRC56, TPBGL, ACTA1, ACTC1, SORBS1, GASK1B, EGR1, MYL2, PRDM6, SIAH3, UNC93A, OTOA, SOD3, PPP1R14C, DENND2D,
SCTR, HLX, CAPN8, NTN4, ASB15, WNT5A, IPCEF1, LGALS2, BTNL2, POLR3K, PIK3C2G, LOXL4, SMARCA4, VWF, CUEDC1, KCNS1, TRIM55, NXNL1, GUCY2C, GATA5, CASR, MYO5C, LIX1, MYBPC3, MASP2,
CSRP1, HROB, RASSF5, XIRP1, TMEM82, SCML2, TRPC5, SMYD1, FOXE3, CHRDL1, PLEK2, DDC, MYH14, NOG, PLD5, SMPX, RBPMS2, PPM1E, KCTD12, HTR2C, TMEM268, HSD17B2, TRIB1, GLIS3, SLC6A7,
ADGRL4, FKBP1B, PROZ, XPNPEP2, HSPB1, FAS, CH25H, MARCO, GAD2, BCAS1, MEF2C, KRT5, CSPG4, VIT, DLX6, TMEM196, OTC, GLIS1, FEV, SYTL3, DIPK2B, TAGLN, RNF212, SLC5A1, PPEF1,
MAB21L1, ABCA7, FBLN5, COLEC11, SH3TC1, RBM46, NKX2-6, NMNAT3, PROK1, PDGFRB, NAALAD2, SPRY2, DUSP26, TBX20, REM1, DNAH5, KCNIP1, HAL, HK3, RASGRP3, C1QTNF12, HAND1, MYO15A, IRF1, MMRN2,
KYNU, MSS51, ZDHHC2, EDN1, MMRN1, HAVCR1, CRB2, TET3, SLC1A6, CCM2L, RIBC2, CLBA1
